Gene list: Mental Processes
Species: Homo sapiens
Database: Harmonizome dataset HuGE Navigator Gene-Phenotype Associations
Description: Conceptual functions or thinking in all its forms. (Experimental Factor Ontology, EFO_0004323)
Set type: phenotype
Association: gene-phenotype associations by automated GWAS curation
Measurement: genetic association by text-mining

Genes (21):
- COMT (catechol-O-methyltransferase)
- CTSD (cathepsin D)
- HTR1A (5-hydroxytryptamine receptor 1A)
- NR3C2 (nuclear receptor subfamily 3 group C member 2)
- OXTR (oxytocin receptor)
- ZNF804A (zinc finger protein 804A)
- APOE (apolipoprotein E)
- IL1B (interleukin 1 beta)
- TNF (tumor necrosis factor)
- ANKK1 (ankyrin repeat and kinase domain containing 1)
- RGS2 (regulator of G protein signaling 2)
- IL6 (interleukin 6)
- VDR (vitamin D receptor)
- FMR1 (fragile X messenger ribonucleoprotein 1)
- TRIB3 (tribbles pseudokinase 3)
- LRP2 (LDL receptor related protein 2)
- HLA-DRB1 (major histocompatibility complex, class II, DR beta 1)
- BDNF (brain derived neurotrophic factor)
- NR3C1 (nuclear receptor subfamily 3 group C member 1)
- SLC6A4 (solute carrier family 6 member 4)
- DRD2 (dopamine receptor D2)
